CueR iModulon
Escherichia coli K-12 MG1655, iModulonDB, dataset precise815

Regulator: CueR
Category: Metal Homeostasis
Overlap with the known regulon: precision 50%, recall 100%
Method: independent component analysis of an RNA expression compendium
Expression variance explained: 0.07%

Member genes:
- cueO (b0123): cuprous oxidase/multicopper oxidase with role in copper homeostasis [Secondary metabolites biosynthesis, transport, and catabolism]
- copA (b0484): Cu(+) exporting P-type ATPase [Inorganic ion transport and metabolism]
- ynfM (b1596): putative transporter YnfM [Amino acid transport and metabolism]
- cpxP (b4484): periplasmic protein CpxP [Cell motility]
